Organism: Homo sapiens
Source: DSigDB
Evidence: PubChem bioassay activity

Targets (6):
- AR (androgen receptor): Potency 0.1719 uM; Potency 0.4216 uM; Ratio Potency (uM) 0.527755 uM; Ratio Potency (uM) 0.72777 uM
- NFE2L2 (NFE2 like bZIP transcription factor 2): Ratio Potency (uM) 12.1723 uM; Ratio Potency (uM) 22.3821 uM
- NPSR1 (neuropeptide S receptor 1): Potency 5.0119 uM
- NR1H4 (nuclear receptor subfamily 1 group H member 4): Potency 54.8402 uM
- NR3C1 (nuclear receptor subfamily 3 group C member 1): Potency 0.0869 uM
- TDP1 (tyrosyl-DNA phosphodiesterase 1): Potency 21.136 uM

Compound: chlormadinone acetate
